Organism: Mus musculus
Source: miEAA, GO Annotations indirect mature

microRNAs (67):
- mmu-miR-129-5p
- mmu-miR-5125
- mmu-miR-466d-5p
- mmu-miR-290a-5p
- mmu-miR-669f-3p
- mmu-miR-291a-5p
- mmu-miR-3087-3p
- mmu-miR-3110-5p
- mmu-miR-17-5p
- mmu-miR-677-5p
- mmu-miR-758-3p
- mmu-miR-7a-2-3p
- mmu-miR-205-5p
- mmu-miR-3470b
- mmu-miR-466q
- mmu-miR-7a-1-3p
- mmu-miR-466i-3p
- mmu-miR-181a-5p
- mmu-miR-329-3p
- mmu-miR-541-5p
- mmu-miR-466d-3p
- mmu-miR-7b-5p
- mmu-miR-362-3p
- mmu-miR-5127
- mmu-miR-22-3p
- mmu-miR-466i-5p
- mmu-miR-489-3p
- mmu-let-7b-5p
- mmu-miR-5134-5p
- mmu-miR-340-5p
- mmu-miR-881-3p
- mmu-miR-3069-5p
- mmu-miR-3102-5p
- mmu-miR-292a-5p
- mmu-miR-223-3p
- mmu-miR-9-5p
- mmu-miR-741-3p
- mmu-miR-511-3p
- mmu-miR-466n-5p
- mmu-miR-466o-3p
- mmu-miR-467g
- mmu-miR-466m-3p
- mmu-miR-804
- mmu-miR-136-5p
- mmu-miR-124-3p
- mmu-miR-3086-3p
- mmu-miR-466n-3p
- mmu-miR-21a-3p
- mmu-miR-466f-3p
- mmu-miR-466a-3p
- mmu-miR-494-3p
- mmu-miR-1188-5p
- mmu-miR-669m-3p
- mmu-miR-291b-5p
- mmu-miR-362-5p
- mmu-miR-666-3p
- mmu-miR-466e-3p
- mmu-miR-1191a
- mmu-miR-297b-3p
- mmu-miR-466k
- mmu-miR-466l-5p
- mmu-miR-150-5p
- mmu-miR-1954
- mmu-miR-425-5p
- mmu-miR-377-3p
- mmu-miR-742-3p
- mmu-miR-15a-5p

microRNA set: positive regulation of exocytosis (GO:0045921)
